Organism: Homo sapiens
Source: ChEA3 tissue library, muscle
Content: genes co-expressed with the factor in samples of this tissue

Co-expressed genes (300):
ZNF570, ZFP37, CENPC, KIN, PAPOLG, ZMYM6, CYP20A1, ZNF430, PIK3C3, ZNF233, ZNF563, ZNF490, SPICE1, TRAPPC2, RUFY2, TRNT1, PLEKHA3, CEP57L1, CRLF3, GDAP2, KRABD5, ZNF234, MAP3K13, TEX10, ZBTB35,
ZNF141, ANKRD44, ZNF791, CEP295, AFG2A, PTPN2, ZNF667, KRABD4, ZNF451, GTPBP10, TTC5, RBBP5, DCLRE1C, ZNF846, ZNF557, CWF19L2, ANGEL2, USP37, ZNF559, THADA, POFUT3, FBXL2, ZNF264, SANBR, NPAT,
ZNF329, ZNF708, MCM9, CC2D2A, ZNF567, ZNF101, ZNF426, RSBN1L, ATAD2B, ZNF441, CNTLN, INTS6, ZNF626, ZNF616, ZNF615, MIGA1, BBIP1, GPALPP1, ZNF200, HYCC2, ZNF766, OTULIN, CEP44, ARID4B, CCDC66,
TOR1AIP2, MED17, C8orf44, SDCCAG8, FAAP24, ZNF528, ZBTB24, RP11-849H4.2, POLK, CCL28, ZNF439, AGO3, UBE2W, ZNF669, KIAA0825, TSEN2, SHPRH, SCLT1, TRMT10B, ZNF701, ZNF283, CNOT2, DDX10, ZNF121, ANKRD36,
ZNF724, ZNF674, CPLANE1, NAPG, ZNF675, ZNF14, ZNF595, ZNF225, FER, ZNF836, ZNF621, VPS13B, ZNF555, PRDM5, TENT2, ZNF486, ZNF880, MYCBPAP, RP11-437B10.1, SNIP1, QTRT2, ZNF277, SLC38A6, MAP3K2, SGK3,
METTL6, SECISBP2L, AGXT, ZNF90P1, ANKRD36B, ZNF440, ATM, CGAS, AC156455.2, RP11-254B13.4, MRE11, DNAI4, HAUS3, XRN1, ANKRD12, USP45, PSTK, THAP6, ORC2, ZNF483, GCC2, ZNF765, SMC5, UMPS, SRFBP1,
HP, NBEAL1, ZNF654, TMEM116, BRAF, MRPL42, ZNF326, ESCO1, CHD9, MIER1, RLF, RRN3P1, TYW5, ATP6V0A2, HOOK3, NOL9, ZFP82, ZNF721, ANKRD36C, RIOK2, ZNF347, TRPM7, CCDC186, CCDC144BP, ZNF227,
DRC9, FAM204A, USP8, ZNF250, DLEU1, MKLN1, ZNF852, ZNF506, INIP, CSPP1, ZNF235, CCDC171, FSAF1, ZNF737, RAPGEF6, BAZ2B, CMSS1, PLA2G2D, EFCAB5, RP11-382D8.5, AC073333.1, VCPIP1, DEPDC4, PDE12, KATNBL1,
ABRAXAS1, BDP1, RHBDL2, PHIP, GK5, RP11-449H3.3, PUS7L, PFN1P2, PHC3, ZNF665, FAM186A, TRIP11, ZNF43, ALPK1, RP11-310N16.1, ZNF268, ZNF350, ZFP14, TTC22, CASP8, PIKFYVE, GOSR1, LIN7C, TTC39B, KDM5A,
ZNF583, LINS1, AHI1, AC012454.4, SMAD2, SBNO1, CCDC158, NMUR1, SETX, ZNF568, AHCTF1, RP11-791G16.2, CYP3A43, ICE2, RAD51C, DGKE, ZNF107, PABPC1P11, ZNF470, ZNF736, PGGT1B, CCDC150, VPS13C, IL12RB1, ALG14,
ZBTB8A, MDS2, USP34, UTP23, ZNF226, RPL29P25, AMN1, ZNF484, CCDC144CP, CYP1A2, SVOP, FBXL20, LIN54, TSPAN10, CTDSPL2, NPHP3, LHFPL5, CATSPER2P1, ZNF544, GTF2H2, PDS5B, SH2D6, ERCC6L2, SENP5, RPS6P20,
ZBTB3, RSRC1, DNAJC5B, DENND4C, MON2, ZNF726, ZNF461, PARP11, TYW1, ZNF37A, SCAI, ZNF644, RP11-15J10.8, ATR, CHRNB4, RP11-2I17.1, EPC1, ZNF562, WRN, CREBRF, FOXN2, ZNF254, ZNF585A, GAPVD1, ZNF841

Transcription factor: ZNF136 (zinc finger protein 136)
